microRNA set: ANO5
Species: Homo sapiens
Database: miEAA, miRTarBase mature

microRNAs (1):
hsa-miR-432-5p
